# hsa-miR-4760-5p

Organism: Homo sapiens
Source: Harmonizome dataset TargetScan Predicted Conserved microRNA Targets
Set type: microRNA
Association: target gene-microRNA associations predicted using conserved miRNA seed sequences
Measurement: association by computational motif search

Genes (274):
KAZN, TSPAN14, CISD1, EIF2D, GOSR1, NRN1, UBAP1, IFNG, VCAN, MAK, SCCPDH, ZBTB41, ZNF280B, P2RY14, CCDC198, CDC34, ARHGAP42, KNSTRN, RSBN1, DSPP, RNF6, CWC15, PMP2, PID1, WDR33,
MEIS1, LDHAL6A, MYO5B, LGSN, ASIC1, DSTN, CACNG2, ERLIN2, MDH1, SEPHS2, VPS72, DENND4A, MRRF, LEPR, GAPT, B4GALT5, MAP3K2, GNE, MAP3K20, MINDY2, GREM1, IRX2, ZMAT1, SPEF2, SNX13,
PSD2, ALKBH5, UQCRB, EGLN1, ADRA2C, SINHCAF, GDAP2, ENPEP, CLIP4, ATP11A, CCT3, SIRT5, ZBTB20, PURG, ETV1, OSGIN2, ARHGAP44, SLC60A1, GRIA2, ZBTB43, LOC100130705, CCDC140, MAGT1, GLDN, ZCCHC8,
CRISPLD1, ZNF260, SPATS2, HOXA3, ADAM9, TENT2, PANK2, RPA1, MAPK1IP1L, CNBP, CNR1, TMEM33, RPS6KA3, AKAP12, C2orf69, IDO2, DDN, ESRRB, PLEKHS1, WASF3, SUFU, ADNP, ST8SIA1, MC2R, ACADSB,
CCNT2, SLC16A2, GYPA, VPS13D, PRDM12, C11orf58, PPHLN1, TRRAP, ARHGAP5, ELAVL1, GRIP2, RNF170, PRDM13, TMF1, UTP14C, SPRED1, PDPN, ZFP30, P2RX7, DCBLD2, NBEA, DNAJC21, ASH1L, KLHL24, RGS22,
AP4M1, GEMIN8, TRPS1, TSPAN3, AIF1L, LRRC4C, ARHGAP20, SLC39A10, HNRNPAB, MRPL22, CYYR1, PRNP, ARB2A, KCNN3, CALML4, ENPP3, FAM110B, METTL15, MYLK, TEAD1, RAB3GAP1, PM20D2, ZNF304, JADE1, DPYSL3,
NPR2, ZRANB2, HBEGF, HAUS6, MBNL2, ANKRD13C, CYBRD1, ACTR8, CCNY, KCNJ13, KCNJ12, OSBP, PHKB, TTPAL, DCTD, PACSIN2, UPF2, PTBP1, SFXN3, DAP, GJC1, MMS19, SEMA3A, JPH4, RDH13,
HTR1F, SEMA3E, RAB14, CCBE1, ZC3H12C, CPD, KLF12, LIN28A, DTWD1, EYA3, EPAS1, ATXN1L, WDR26, MS4A2, ULK2, IRF6, YAF2, NFIA, PTGR3, KPNA3, NUMBL, DPP10, NR3C1, CSNK1A1, SMG1,
TMTC1, UNC5C, BAZ2A, PCDH19, SOX4, KLHL15, ZNF148, RIMS1, KBTBD6, NAV1, RDH10, FOXP2, CUL3, PPP3CA, ARHGEF12, DIP2A, ENTPD1, SNTB1, CPM, PIP4K2A, APAF1, SAMD12, ZIC1, CYB5R5, PTP4A1,
ALG13, ANAPC16, ZEB2, RAB22A, UBL3, ZBED4, PEX19, ZBTB21, CTNND1, EREG, CBX5, SOX11, C3orf70, LMLN, MR1, USP13, ZNF704, GNAI3, KLHL28, FUT9, MTURN, MACC1, ESRRG, STRBP, ZBTB44,
SLAIN2, FGD6, LYRM2, NAA50, MBNL3, FAM13A, DENND1B, TMEM178B, ARHGAP28, SEPTIN11, MOB1B, HAUS3, TTC39C, NFIB, PAG1, BCL2L15, L2HGDH, PRDM15, NEBL, FNBP1, PLAG1, SLC1A2, ARFGEF3, SLC24A2

Link: http://www.targetscan.org/cgi-bin/targetscan/vert_70/targetscan.cgi?mirg=hsa-miR-4760-5p
